Organism: Homo sapiens
Source: Human Phenotype Ontology gene annotations

Genes with this phenotype in their diseases (34):
- ACTA1 (actin alpha 1, skeletal muscle): Childhood-onset nemaline myopathy (ORPHA:171439, occasional)
- ATP1A2 (ATPase Na+/K+ transporting subunit alpha 2): fetal akinesia, respiratory insufficiency, microcephaly, polymicrogyria, and dysmorphic facies (OMIM:619602, 3/3)
- CHRNA1 (cholinergic receptor nicotinic alpha 1 subunit): lethal multiple pterygium syndrome (OMIM:253290)
- CHRND (cholinergic receptor nicotinic delta subunit): lethal multiple pterygium syndrome (OMIM:253290)
- CHRNG (cholinergic receptor nicotinic gamma subunit): lethal multiple pterygium syndrome (OMIM:253290)
- CNTN1 (contactin 1): Compton-North congenital myopathy (OMIM:612540)
- CNTNAP1 (contactin associated protein 1): lethal congenital contracture syndrome 7 (OMIM:616286, 2/2)
- DOK7 (docking protein 7): Fetal akinesia deformation sequence (ORPHA:994, very frequent); fetal akinesia deformation sequence 3 (OMIM:618389)
- DPAGT1 (dolichyl-phosphate N-acetylglucosaminephosphotransferase 1): DPAGT1-CDG (ORPHA:86309, very rare)
- GLDN (gliomedin): Fetal akinesia deformation sequence (ORPHA:994, very frequent)
- GLE1 (GLE1 RNA export mediator): lethal arthrogryposis-anterior horn cell disease syndrome (OMIM:611890)
- KBTBD13 (kelch repeat and BTB domain containing 13): Childhood-onset nemaline myopathy (ORPHA:171439, occasional)
- KIF21A (kinesin family member 21A): Fetal akinesia deformation sequence (ORPHA:994, very frequent)
- KIF5C (kinesin family member 5C): complex cortical dysplasia with other brain malformations 2 (OMIM:615282, 3/3)
- KLHL40 (kelch like family member 40): nemaline myopathy 8 (OMIM:615348)
- KLHL41 (kelch like family member 41): nemaline myopathy 9 (OMIM:615731, occasional); Childhood-onset nemaline myopathy (ORPHA:171439, occasional)
- LGI4 (leucine rich repeat LGI family member 4): arthrogryposis multiplex congenita 1, neurogenic, with myelin defect (OMIM:617468, 2/9)
- MAGEL2 (MAGE family member L2): Fetal akinesia deformation sequence (ORPHA:994, very frequent); Schaaf-Yang syndrome (OMIM:615547, very rare)
- MUSK (muscle associated receptor tyrosine kinase): Fetal akinesia deformation sequence (ORPHA:994, very frequent); fetal akinesia deformation sequence 1 (OMIM:208150)
- MYOD1 (myogenic differentiation 1): Fetal akinesia deformation sequence (ORPHA:994, very frequent); myopathy, congenital, with diaphragmatic defects, respiratory insufficiency, and dysmorphic facies (OMIM:618975)
- MYPN (myopalladin): Childhood-onset nemaline myopathy (ORPHA:171439, occasional)
- NEB (nebulin): Childhood-onset nemaline myopathy (ORPHA:171439, occasional)
- NEK9 (NIMA related kinase 9): NEK9-related lethal skeletal dysplasia (OMIM:617022, 1/5)
- NUP88 (nucleoporin 88): Fetal akinesia deformation sequence (ORPHA:994, very frequent); fetal akinesia deformation sequence 4 (OMIM:618393)
- PHGDH (phosphoglycerate dehydrogenase): Neu-Laxova syndrome 1 (OMIM:256520, 1/3)
- PIGS (phosphatidylinositol glycan anchor biosynthesis class S): glycosylphosphatidylinositol biosynthesis defect 18 (OMIM:618143, 2/6)
- RAPSN (receptor associated protein of the synapse): Fetal akinesia deformation sequence (ORPHA:994, very frequent); fetal akinesia deformation sequence 2 (OMIM:618388)
- RYR1 (ryanodine receptor 1): Central core disease (ORPHA:597, very rare)
- SLC18A3 (solute carrier family 18 member A3): Fetal akinesia deformation sequence (ORPHA:994, very frequent)
- TPM2 (tropomyosin 2): Childhood-onset nemaline myopathy (ORPHA:171439, occasional)
- TPM3 (tropomyosin 3): Childhood-onset nemaline myopathy (ORPHA:171439, occasional)
- TRPV4 (transient receptor potential cation channel subfamily V member 4): metatropic dysplasia (OMIM:156530, occasional)
- TUBA1A (tubulin alpha 1a): Fetal akinesia deformation sequence (ORPHA:994, very frequent)
- ZC4H2 (zinc finger C4H2-type containing): Wieacker-Wolff syndrome, female-restricted (OMIM:301041)

Phenotype: Fetal akinesia sequence
Decreased fetal activity associated with multiple joint contractures, facial anomalies and pulmonary hypoplasia. Ultrasound examination may reveal polyhydramnios, ankylosis, scalp edema, and decreased chest movements (reflecting pulmonary hypoplasia).
Identifier: HP:0001989
Synonyms: Foetal akinesia sequence
Parent terms: is a Decreased fetal movement
